3'-UTR-mediated mRNA stabilization (GO:0070935)
Mus musculus, miEAA, GO Annotations indirect mature

microRNAs (61):
mmu-miR-1192, mmu-miR-1195, mmu-miR-1199-5p, mmu-miR-124-3p, mmu-miR-128-3p, mmu-miR-129-1-3p, mmu-miR-129-2-3p, mmu-miR-129-5p, mmu-miR-141-3p, mmu-miR-150-5p, mmu-miR-181a-5p, mmu-miR-1896, mmu-miR-1b-5p, mmu-miR-203-3p, mmu-miR-205-5p, mmu-miR-297a-5p, mmu-miR-297b-3p, mmu-miR-298-5p, mmu-miR-29a-3p, mmu-miR-3064-5p, mmu-miR-3085-3p, mmu-miR-3089-5p, mmu-miR-31-5p, mmu-miR-340-5p, mmu-miR-342-3p,
mmu-miR-344d-3p, mmu-miR-344e-3p, mmu-miR-362-5p, mmu-miR-375-3p, mmu-miR-410-3p, mmu-miR-433-3p, mmu-miR-465a-5p, mmu-miR-465b-5p, mmu-miR-465c-5p, mmu-miR-466a-3p, mmu-miR-466b-3p, mmu-miR-466c-3p, mmu-miR-466d-3p, mmu-miR-466e-3p, mmu-miR-466l-3p, mmu-miR-466m-3p, mmu-miR-466n-3p, mmu-miR-466o-3p, mmu-miR-466p-3p, mmu-miR-467g, mmu-miR-489-3p, mmu-miR-495-3p, mmu-miR-501-5p, mmu-miR-5101, mmu-miR-5116,
mmu-miR-5127, mmu-miR-5135, mmu-miR-532-3p, mmu-miR-665-3p, mmu-miR-669f-3p, mmu-miR-669m-3p, mmu-miR-694, mmu-miR-709, mmu-miR-758-3p, mmu-miR-875-3p, mmu-miR-877-5p
